Malignant Neoplasm Of Breast
Homo sapiens, Harmonizome dataset DisGeNET Gene-Disease Associations

Link: https://www.disgenet.org/browser/0/1/0/C2216695
Set type: disease
Association: gene-disease associations curated from genetic association studies
Measurement: genetic association by data aggregation from genome-wide association and other genetic association studies

Genes (49):
PTGS2, CADM1, ENPEP, CCND1, CDK4, CADM4, PAXIP1, CCT2, PTHLH, EEF1A2, PTPRC, CCL18, PECAM1, GSTP1, GSTO1, TIMP1, PGRMC2, BECN1, STAT3, HPSE, PTH, ST3GAL1, ESR1, BRCA1, RIPK2,
ZNF217, TP53, TARBP2, RASSF1, PTRH1, GFRA1, CCL5, NMI, PCYT1B, TRPS1, BRCA2, TERT, SMUG1, BRMS1, BCL2L12, PIP, MMP9, ERBB2, VCAM1, TP53BP1, SHARPIN, SIX1, GALNT14, ALB
